Organism: Drosophila melanogaster
Source: FlyBase phenotype annotations (phenotypic class, or the anatomical structure affected)
Further genes annotated only to more specific terms: 397

Genes whose perturbation gives this phenotype (7):
- Actn (alpha actinin): Actn<9> PMID:9919356
- bru1 (bruno 1): bru1<M2> PMID:34996845
- DCAF12 (DDB1 and CUL4 associated factor 12): DCAF12<Δ51> PMID:30670470
- fliI (flightless I): fliI<3> PMID:16297904
- Pink1 (PTEN-induced putative kinase 1): Pink1<B9> (adult stage) PMID:28778978
- rhea (rhea): rhea<unspecified> PMID:12408808; rhea<unspecified> (embryonic stage) PMID:12408808
- tum (tumbleweed): tum<14> (embryonic stage) PMID:10521399

Phenotype: muscle cell
Somatic, contractile cell that makes up a muscle. It is formed by several fusion events between fusion competent myoblasts and one founder cell.
Identifier: FBbt:00005074
Parent terms: is a somatic cell; part of muscle system
Child terms with annotated genes: visceral muscle cell (61); somatic muscle cell (381); myotube (10); adult muscle cell (159); larval muscle cell (245)
